Organism: Homo sapiens
Source: miEAA, miRTarBase mature

microRNAs (1):
- hsa-miR-124-3p

microRNA set: ATRIP
